Organism: Homo sapiens
Source: ChEA3 tissue library, prostate
Content: genes co-expressed with the factor in samples of this tissue

Co-expressed genes (299):
LRP12, LGSN, AKR1E2, NAMPTP1, WASHC5, CCNB3, UBE3AP2, GRIK4, QRSL1P1, NPFFR2, FASTKD3, RIDA, ATP8B5P, RP11-337C18.4, PNMA5, FMR1NB, CT83, OR52E4, SLC25A21, NFYAP1, NSMCE2, RP3-407E4.4, COX6C, STRN3, CRKL,
RFX6, CT45A6, OXR1, OR52Q1P, ADD2, KCNQ3, MYO3A, PCDHA6, MFF, ASTN1, SYCP2, KB-1396H2.2, GOLPH3, POLR2K, SRXN1, ICE1, OR11J5P, RP11-32A1.2, RASGEF1A, RBM20, CT45A5, NR3C1, SPATA31C2, AP004289.1, SLFN13,
TSBP1, IGFBPL1, SQLE, ATP6V1C1, KIF24, MAPK9, RPL30, DROSHA, ADAM17, DPP8, RPRD1A, OR52E7P, MTREX, LMO3, MTRR, TOP2A, TEX15, RP11-535M15.2, SLFN11, TMEM207, MICB, POP1, OR8B8, NNMT, MSH6,
COCH, CBL, CLEC7A, ANKRD33B, OR8B3, MYBL1, OR8D1, NUP155, C5orf22, ZNF280A, SLC25A32, BCAT1, LAMA1, ZBTB35, SDHA, GLS, TMEM245, PCDHA3, ZNF484, OR52E5, AC018442.1, ZNF572, PNMA2, OR56A1, RPL7P31,
PRTFDC1, LRPPRC, MED30, SUB1, OSGIN1, RUMY3, TTC27, EDIL3, HORMAD2, OR52T1P, FBXO4, TMX1, GRAMD1B, UCHL1, RP11-345K9.3, UGT1A10, SF3A3P2, TPGS2, SLC6A6, PPEF1, RP11-382A20.1, GALNT1, SEC23A, LHX1, CDH10,
TRIM16L, SLC35G1, AP3B1, GJC1, VAPA, OR8D2, CTC-463N11.1, ERBIN, HMGN4, RNF139, AP004290.1, GJA3, OR8B12, IL27RA, BIRC2, VWDE, B4GALNT1, KIF23, CPNE8, MTATP6P31, USP44, DDX43, HMSD, PAIP1, MSH2,
OR8B4, ABCE1, NQO1, MRPS30, RP11-470B22.1, RIMBP3B, RP3-407E4.2, AP004289.2, OR52B5P, ERI1, QNG1, DLGAP5, ZFR, WDR70, RPL31P11, SLC10A5, TMEM65, RP3-407E4.3, MITF, HECTD1, RP11-686D22.3, MCM3, PCDHA2, PSMA6, PRORP,
STOX1, ZSCAN5B, FKBP14, HSPA9, CDK17, SHISA7, INTS14, VPS13B, SGPL1, HYLS1, UGT1A13P, SLFN12, RPL7P23, SNX6, TXNRD1, TDRD7, CABYR, DONSON, RP11-261B23.2, RP11-643G16.4, ANKRD13A, RP11-44N12.4, PLS1, OR56A4, PLEKHG4B,
MTCL1, TAF4B, STS, THOC1, TRNP1, TASOR2, USP24P1, DPY19L1, NSUN2, MYOF, PLAAT1, DLX4, LHFPL4, OR52E8, CTSL, IQGAP1, LY6K, SCFD1, SETD3, KIRREL2, AP4E1, SFTA3, HEATR5A, CTBP2P4, OSMR,
RAD1, BARHL2, SPINK5, NKX2-4, ZNF726, METTL4, CLIC4, MORC1, DEFB125, HELLS, TMTC3, NKX2-1, KRT18P58, DNAH8, ATP2B3, CTD-2571E19.3, CSNK2A1, MPPE1, SHC1, RPL5P17, IGF2BP1, CFL2, MBNL2, CYCSP6, MEIOC,
ATAD5, SDCBPP2, ATP10A, SHISAL1, SH3KBP1, PALM2AKAP2, SPAG1, SMOX, TRIM35, ZNF738, SMC6, CTC-455F18.3, KIAA0319, RP11-747I9.1, DNAJC21, PNPT1, TATDN1, BRDT, PRTG, PDE4DIPP1, C11orf86, PTPDC1, OR52N4, PSMB3, STK32A,
PRPF4, RGS22, ERLIN1, RB1CC1, AKR1B1, PCDHA7, LARS1, RIMOC1, AGFG1, KATNBL1P3, GOLGA8CP, CACNG6, UBA2, OR52N2, DUSP11, RP1-272E8.2, AXL, RPL36AP15, RP5-1121H13.1, RPL7P50, BLM, ANP32A, TMOD3, MIB1

Transcription factor: ZNF560 (zinc finger protein 560)
